Gene list: ZFHX3 (human)
Species: Homo sapiens
Database: Enrichr library TRANSFAC and JASPAR PWMs
Set type: genes with a predicted binding motif of a transcription factor near the promoter
Resource: http://jaspar.genereg.net/html/DOWNLOAD/

Genes (1503):
DNHD1 UBE2V2 YIF1B KCNE1 POGZ SAMD12 ANKRD23 CHST12 PCNA LY96 COQ9 HINT1 R3HDML ITGAL LRIG1 RIMS3 ANK2 TIMP1 SEC22A KGD4 IST1 ERP29 LARS1 PRAMEF20 PSIP1
TRIM69 ATCAY MEF2A NUDT9 THADA ZNF579 SLCO2B1 LDLRAD4 NXNL1 CEP164 DNAJC28 RBP7 ZNF683 FAM169BP SDCBP2 MAK16 RNF4 LMAN1L TMPRSS11B TRPM6 SEC11C KANSL1 EHD2 ERGIC3 FGFR1
ZNF257 EXOG NUDT17 UNC93A PROX1 SPATA13 OCLM GRAMD1C SVBP NUBPL FER1L6 HUWE1 MSANTD3 XPC TK1 RAB28 MRPS22 CLEC17A PMM1 CD46 PDCD7 LGALS7B COL4A5 H3-5 GABRA5
STPG1 CYP27B1 RBM27 TDRD12 DSN1 DIDO1 RERG COP1 CD200R1 TMEM270 UGCG REL LSM11 CD34 RNF20 LOC100132396 GPD1L ANO9 STING1 ZNF322 ADCK1 ECRG4 PSMD6 TEPSIN SURF4
ENDOU CEACAM19 PLAC8 ARHGEF3 PLET1 MEN1 DNAI3 WFDC5 POMT2 CNTF RAB11B ADA2 MTMR11 RAB27A FAM194C LYG1 PIKFYVE CALB2 BPNT2 RGS8 PLA2G5 HTR3A NTS REPS2 MRPS21
KDM1B PIK3CD SLC17A5 PLCG2 KIF20A BTBD8 OCM CCDC107 KIF15 RNF151 TMEM26 TUBG1 RGS11 SLC2A5 TC2N COMMD6 IFT81 CSE1L PCDH11X ACIN1 ZNF813 SH3KBP1 SPESP1 NUP43 PTPMT1
STIM1 LTO1 CADPS NIT1 ZFX GPAM PRRT3 ZNF716 PRAMEF9 KLF17 PTK2B GPANK1 PFKFB2 DEFB119 TRAF3IP3 SMARCB1 ITGA5 BEST3 TUBA3D ENO2 SPACA4 LRP1B TSC22D4 VASH2 LMNB2
WBP2 KRT26 RNF138 TAB1 RACK1 ALG9 TNIP3 CCDC89 NBPF9 FLT3LG TACO1 WDSUB1 SAMSN1 CD300LD KIF2A OR10W1 GYS1 OR13A1 RTL8A HSDL2 B3GALT5 ABCE1 NUDCD3 NRTN DENND4C
PCSK1N NDUFC1 AARS1 VHLL ENPP3 HSPA5 RFX8 MTFP1 RNF111 KANK3 SGSH TRAPPC5 BCL2L2 UBA7 ZFP2 F2 TUBD1 MCM5 NASP TXNRD1 RAD51B RANBP10 EIF4EBP3 RNH1 EI24
SLC38A9 MCMDC2 DIO1 ARHGAP33 TMCO2 VSTM2A ITGA9 SUZ12 LRRC37B EXOC7 SBNO2 HOPX CFC1 ABL1 MYO19 TRAF1 ELP3 LXN C5orf15 PTPRH ARMH4 CRK BBLN MMP19 BRDT
C10orf90 ZNF610 SRARP PCDHAC1 TRIM68 HAUS5 OSTC ASXL3 RBCK1 NUDT13 TUFM BRF1 OTUB1 ZC3H4 IDE PHKG1 CLCC1 IRF5 CNTNAP3 RFXANK WDR83OS LOC285033 SMYD2 CD6 AMFR
STRADA CSKMT MND1 PIK3CG IGIP PTP4A2 PLCE1 IFNL1 ORAI1 NIF3L1 MFN2 MYO18A ADAT3 SUPT5H OTUD4 VSTM1 SEC31A NDUFAF2 RSBN1L GABPA AMT PARVG SCD5 ORC1 COX7A1
TMEM219 LIMK1 COL6A3 SUGP2 DHH ENOX2 SIRT2 PABPC3 PARP2 NTN4 SON CDKN1B EDIL3 GPATCH1 CD40 CTTN LSM12 HSD11B1L FYB1 CLTB CNOT6 ZNG1B TMC5 EIF3C TBCE
POC5 FAM186A TLE6 SMG6 PDYN CDY2B DIS3 COQ6 PRL TMED2 GMEB1 NIPA1 EYA3 STK31 PTPN20 AHI1 ATF7IP2 SLC2A9 LINGO3 AMN1 PLSCR2 ENOSF1 NR1I3 ENPEP RAB39A
ZNF611 DNAAF4 NANOS2 ARHGEF15 STON1-GTF2A1L UBE2D1 PAPPA2 SRBD1 IL5RA AKAP7 COL3A1 ZNF808 REP15 PICK1 IGSF3 TAFA4 UQCR10 CST9L HYAL1 SYTL5 MRPS30 OTUD6A BCKDK E2F6 MIER1
APH1A CCDC73 TMEM120B ECE1 RC3H1 CSNK1E PACSIN2 KLRK1 PRPSAP2 BICRAL EDEM2 SCN2A ZNG1C CCT6A EEPD1 KIR2DS4 CLEC4M CRIPTO EXOC3 MAPK14 POP4 ZFYVE1 IMPG1 PCDHA2 HDAC1
MTRNR2L7 RBM19 TAF1 PRPSAP1 CACNA1A ZNF766 NARF ORM1 SLC16A1 SPATA31D4 PSD3 KCNK7 UGDH C14orf93 SYTL1 OAS1 CFAP126 ADD1 PLSCR3 DLG3 DONSON RPL37 EDRF1 RABEPK COPS5
SLC4A4 CBX5 AXDND1 ECT2 ZNF224 CDC42 NDUFA12 GABRR2 RRP1 NLE1 TNFRSF1A GALK1 CHD8 CST6 GSS ARRB2 STAT5A COX4I2 SAMD9 NAP1L2 SH3BP5 DOT1L DUS3L TXN2 TMEM141
CREB1 IFT27 COL5A3 ADH6 AP2S1 SCAMP4 APOBEC3D KCNJ13 TNRC6B KRTAP5-1 CCR1 SLC28A2 CRB3 SCARB1 NUDCD2 ARMC2 MON1A AMER3 DEFB103A FAF1 CD4 TTLL12 GTF2IRD2 MYL6 KICS2
CWC22 HTRA4 RGS18 GTF3C2 FAM151B ADGRE2 OPN4 LRBA CHRNA3 ZNF138 LRCH3 MOSPD1 CCNT2 RPL36 RAD51AP2 MTF2 FLYWCH2 NLGN3 UBE2Q1 TRPC7 PPP1R12B SLC25A41 TRAK1 PBDC1 ZNF670
AOC3 ACOX1 ATL3 PDIA4 ACSM2B IL4I1 HMGCL IL36G CAMKK2 GCDH RAD17 TMEM205 HMHB1 TSSK4 CYP2F1 FAM178B CDKN2D ZNF695 SLCO1C1 TMED4 ANKRD45 PGBD1 SPATA21 LARP4 TOP2A
PTPRD FAT3 GABRA6 CFAP97 MYLK SCHIP1 CPSF7 AZU1 CARD8 GREB1 LIMCH1 TSR2 FITM1 TMEM121B SFT2D2 ACRBP BCL2L12 POLR1E MLXIPL CENPA MDH2 RGS10 CD37 SEZ6 RGS13
RSAD2 SMAD3 KRT77 PRDX2 XCR1 ALOX15B ITCH CCDC9 COG2 CCL18 BNIP5 ZSCAN1 ZNF771 SHMT1 CAMK2A TASOR NUTM1 SMIM12 NR2C2AP CCR7 SLC39A5 SORBS2 PABIR2 ATP6V0D2 ACOT9
EFHD1 FKBP9 RPS10-NUDT3 RNF181 RILPL1 PAQR3 ECE2 PLOD1 TBXAS1 MGAT1 KRT35 MAK SEMA6B CCDC159 PREPL CD109 NLRP7 SLC33A1 CCL26 FOSB STEEP1 SEC24A ALPP CFC1B ADPRH
ZNG1E ATXN1L SCRN2 SLC39A12 BBS5 WDR54 LHFPL2 CBLL2 NHEJ1 PARP12 RPS27L ERV3-1 AMELX PSMB2 CCDC66 SCGB1D1 ASMT IPO11 SYAP1 GPC3 RARRES1 FAM234A ACVR1C CORO1B HAUS4
C1ORF15-NBL1 SLC5A12 KLHDC4 SWSAP1 GBE1 TSHZ2 ST13 MOB4 SDR39U1 GCSAML DNAH6 KCTD7 TMEM106C CLPTM1 INTS5 BLTP1 ARHGAP22 DHRS9 ARL3 TMEM81 DOCK6 PDK2 NLRC4 IPO8 CCDC90B
RBL2 PPL BRD4 LRG1 ZNG1F SERPINF1 NCF1 SPACA5 BRS3 ARL6IP1 ELOC DMAC1 LOC100132146 NANOS1 VAV1 LRRC47 FSD1L SLC38A1 EGFLAM ING2 ARL2 CLCN4 UCMA CDC42EP5 CD70
KASH5 LPO ZNF207 IL27 DDX55 ZNF414 SAT2 MTMR2 TMPO S1PR2 SP110 CYP27C1 PUS1 KRTAP22-2 NEDD4 SLC61A1 PCDHGA8 GPRASP3 SSR3 ACP5 RNF14 RNF125 PSEN2 S100A6 MIDN
JPT1 MKNK1 PKD1 ZNF219 CSN1S1 TLR8 GABRG1 PRR30 NBPF15 GLRA2 GRP ALDOA FSCN3 P2RX3 MFSD6 ATP5MC3 PGAP1 FAM161B SIAH1 SMIM14 ZRANB1 APAF1 TMEM102 MACROD2 FAM110D
C3orf22 NUP214 TCTN1 MYH2 IDH3B PSMA4 FCER1A SASH3 CATSPER3 IFNG PPHLN1 SCO1 SCRT2 SF3B1 TRIM21 PYCR1 KCTD17 ZMAT3 PRPS1 SUN1 ZNF688 GHDC ZNF483 DCPS LINS1
RAC1 WAS FUOM RAX2 LMTK2 PLA2G6 GDAP2 IRAK2 CRBN CNPY4 AGFG1 SYNPO2L LSM14A UBR5 TSGA10 KRTAP11-1 TMEM223 PLS1 DNAAF10 CARD16 PABIR3 SLC46A1 XPO4 PPP4R2 CEP162
PMCH NSD2 MT1F SAP18 PLA2G12B SMAD1 TATDN2 KPNA6 VKORC1 KLHL6 CHCHD5 ZBTB8A PROCA1 SEPTIN1 ATP5PB GNA11 DLGAP4 ZFP42 RPSA ODF2 APOC4 SLC25A21 ANO8 SPTLC1 ETS1
RHBDF2 MTERF4 NHSL1 RHOH KRTAP12-1 RHEBL1 YAE1 VAT1 CENPS-CORT CASD1 CELA2A RNF114 COX5A CCNT1 NDUFB5 AKR1C2 CCAR1 NEK7 LPP NRDC GLO1 GAS2L2 MUC20 ANP32E TM4SF19
KIAA2013 ANKRD13B AS3MT UBL4B G6PC1 LYPD1 GCNT1 PSMB4 MORN3 EIF4E LZTS1 MAP3K10 OPRM1 RPP38 SLC13A3 RAD54B HPSE ABHD12 XTBD1 PCDHGA11 IRGC VCL MTOR KLC1 NLRP2
GLB1 OMD PIAS2 GAS7 MOB1B LOC286238 NREP SPATA45 MAGEB10 CBX1 C22orf15 FGFBP3 BTNL8 SPINK6 TRMT10C MRPL52 NR2C1 SNU13 AHCY TMEM230 SFTPB NAP1L4 RBAK LIMS1 PPIL2
CAVIN1 CHUK TAFA1 USP33 ANKRD35 NSL1 MRPL17 DZANK1 SULT1A4 FABP4 GKN2 SMARCC2 PRMT1 CCSER2 DIXDC1 CCR3 SPATA7 CYTH1 P2RY12 MSRB2 PARK7 PTPN22 PNMA8A BCL2L14 TRPA1
DNTT MRPL47 CLDND2 DYM ATP1A1 CPEB3 SAMHD1 NT5C3A UQCC1 TCTN2 YJU2 OSMR DPPA5 ADAM2 CLSPN MPHOSPH9 XBP1 IL17RE HLA-DQA2 TNFRSF10B CNN1 EIF4G3 NRCAM LMO4 SLC19A4P
AKAP12 EIF4EBP2 MEIOB SLC22A1 CLEC4E MTMR9 EPS8L1 CEP57L1 FBXO28 SP1 NR2F2 FIGNL1 HLTF TRIM5 ODF4 BCOR LYZL6 GAREM2 TMEM161A DIPK2B ABLIM1 PGLYRP2 MOV10L1 HEATR4 HROB
RHCE PEAK3 ARIH2OS UNG ZNF197 ASGR1 GIP PTPRS ANKRD46 TPM3 H2AC13 BSG MYLIP ACP6 ATG4D TM2D3 HSD3B2 NSG2 DNMT1 ALOX15 MIGA2 LRRC19 EPOR NLRP14 RHD
BCL2L2-PABPN1 SRSF11 GRAP2 MMP11 PTGES PRSS8 PPIAL4D GGT6 AXL DBNL RBMXL2 ZNF160 AKR1C3 STOML3 PUS7 PAGE2 SLC43A2 SAR1B OPN3 IFFO1 ZNF205 BAZ1A ASB3 FEM1C AFF2
HSD17B3 SLC37A3 PPP1R26 CARNMT1 IFIT3 TRIR BRWD1 BIRC3 ARL1 XK SLC23A2 DDX10 RPL35A N4BP2L1 PPP2R5A SLC52A1 WBP1L SSPN TYK2 PPP2R1A MAGED1 XG IL17C KITLG H2BW2
P4HB GLE1 JMJD6 KANSL3 ZNF789 CALHM4 TNFSF15 HHIP GRAMD2B MTRNR2L6 TSPAN15 CENPS CHRM2 HMGB3 SAPCD2 PDZK1 NEK9 ZNF383 LGALS8 CXorf38 PRODH ELF2 FAM13A POFUT3 FSCB
SPIN3 ENSA RAD51 RAD9A TMEM70 TRPM8 MED11 ADRA1B CSRP3 PPARGC1B SLC37A4 SYCP1 AP1M2 IKBKE FOLR1 TIMP3 ITSN2 COL9A2 SCML4 TAF1L LYPD3 RYR1 FOXD4L4 ALDH18A1 BCL2A1
GINM1 FMO5 PSPC1 ECHDC2 NDUFA5 C1orf174 ACCS MIEN1 GSDMB WWP2 SLC30A5 ZNG1A STATH HIPK4 ERAS SLC27A2 FCGR3A ZNF574 PCP4L1 ACOT6 DDX39A CD2 E2F2 SLC31A2 NDRG3
PRDM8 MARK3 DHX34 EVA1B KYAT3 PCOLCE VARS1 LIAS KLC2 ITGAM MEP1B GDPD5 ARPP21 ZNF680 PRELID2 ZBTB43 FGL1 ZNF689 RHOU LGALS4 ATP6V1E1 SLC12A6 TMEM44 C14ORF184 ZNF274
RFC5 CSF3R NECAP2 PRKCSH AKAP19 NCKAP5L H2AC25 CNNM2 SLC38A6 NUPR1 TMED1 HOOK2 PSMB5 RGS4 CELF6 SLC20A2 ZNF618 PALM2AKAP2 ICAM2 SLC1A5 NFKB1 ANAPC5 FHL2 SLC30A10 ZNF644
LHFPL7 CHAC1 RND1 TMEM183BP YOD1 POLQ DNAAF6 SRSF10 USP18 CHLSN ASPM SLC3A1 UBE2L3 MBNL3 GPR34 NAA60 SLC4A5 SOX6 IL3RA CDYL REG1A MICOS10 DCAF4L1 SLC25A16 DNAAF19
LCE3D ATP6V0A1 AK2 MIIP VEGFA ECM2 RPAIN UTS2 ZNF658 KDELR2 DHX38 DDX19B FITM2 APOBEC3H NLRP3 SPAG5 CFAP45 TAF1C PRAM1 ZNF311 OXR1 TLE2 PGBDF SPOP MED13L
ULK2 RPA1 TMEM18 LAMTOR4 SLC11A2 PSKH1 TTC9 FBXO42 FBXW9 B3GNT3 GPR84 LARP1B CFAP91 MAPK8 SLC26A11 UBXN6 SNAPIN NOX5 SMG9 MTO1 FIP1L1 CBR3 ZNF69 VPS51 SDC4
KNSTRN ZNF600 RPS6KA5 RWDD4 TEKT2 DSG4 WDR82 DYNC1LI1 ZBTB42 MRPL35 HERC1 GLS2 ANKRD12 SAR1A MEFV CD79A SESN1 DDX21 PPM1G UTP14A HAS3 CCPG1 DUSP19 DNAJB11 PXN
TLK1 RAB3D NOLC1 KCNE2 KIF5C CDH1 SHFL ELOA AQP2 BCL2L10 LAS1L ULBP2 FERMT1 ST3GAL5 C5AR1 ABHD4 RPL3 GIPC1 ZNF485 KRT10 NPVF B4GALNT2 GART ACY3 ATP5MF
NDUFA2 BMX LOC100505503 KIAA0930 BTBD1 POLR1B CD300LG SUGT1 FOSL2 FLAD1 DLGAP1 CASS4 TRAFD1 BEX3 PPM1M ASB17 PGS1 PPDPFL FDXR SLC39A14 CYB561A3 ANKRD30B CCDC91 LAP3 CRYM
RIC1 WDR88 PSMB11 IVD SIGLEC14 AP3D1 PCNP GIPC3 LOC100130932 SLC12A5 TM9SF3 GGA3 TRIM48 NOP53 RRS1 IFNAR2 GSG1 PDLIM7 SYNE2 GABRG3 SRPK2 FUT6 CTSV DGLUCY RPS10
MEIOC RASGRP4 ZNF615 COPS6 PRICKLE1 DBF4 PGM1 PPIAL4F CAV2 HBZ AGAP9 TRPV4 NDFIP2 DAZAP2 SMARCA5 CPSF4 PUM2 S100Z DXO PMVK ZNF347 NUBP1 USP2 PRAMEF15 SEMA4B
PCBD2 ZBTB22 CIMIP2A CYP1A2 ZSCAN2 FAAH IL2RA PKLR FMO4 UBE2H TACSTD2 CMTM1 IMP3 C1orf115 DERL2 GLOD5 HNRNPC MMAA ARPC1A FAM170A KLHL32 CEACAM1 CORT TEX101 LPCAT4
USP32 MLC1 CLVS2 SINHCAF KLK11 DNAJC12 TDRD5 CELA3B CFDP1 PNN CARD18 RLF MGAT4C INTS3 TMX3 C11orf52 PEX12 SMARCD3 GRHPR PHOSPHO2 PEX11G TDRD6 SEC14L1 TIPE1 CLEC7A
JAK3 POT1 MYDGF ZNF839 FBXO5 TLR10 HABP2 HMOX2 VIT POLE2 TPRX1 TFAP2B NEK10 TTC5 SPAG4 UQCR11 NUDT7 PPP2R3A MCM2 CRCP KRT81 PLEKHO2 LAMTOR5 OPRD1 CENPH
TICAM1 ANGPT1 RAP1A RBFA GABRB1 SLC10A6 CCDC34 METTL13 MRPS25 COMP TCN1 ANKRD34B LCT TAX1BP1 CLEC4F RNF216 CLDN10 ARL11 HAUS1 SLC28A3 CACNB2 CHST10 PLBD1 AMHR2 MARS2
CENPN RAB36 RORA AGAP4 RGS1 FYB2 KIF14 PRPF40B TUBAL3 NBPF1 SRRT RPL18 AUH NYAP1 PIGU ABCC12 STAP2 PIK3C2B PHF20 C20orf173 CFHR3 SLC26A3 CLDND1 EVI2A PPM1A
DTNA CXADR BBS9 CLCA2 CSTPP1 XRCC2 INSL3 CCDC22 PDILT SEC13 KCTD5 PGF PLA2G1B PREB RPP30 PM20D1 NUDT2 COLEC10 RPGR TRIOBP UCHL5 ADSL NOSIP ANO2 SMIM3
HERC2 PCSK5 BAG6
